GO term: L-fucose mutarotase activity
Species: Canis lupus familiaris
Database: Gene Ontology annotations
Description: Catalysis of the reaction: alpha-L-fucose = beta-L-fucose.
Identifier: GO:0036373
Parent terms: is a racemase and epimerase activity, acting on carbohydrates and derivatives
Aspect: molecular function
Evidence codes: IEA electronic annotation

Genes annotated directly (1):
- FUOM (fucose mutarotase): enables, IEA
